Organism: Homo sapiens
Source: miEAA, GO Annotations indirect mature

microRNAs (1):
hsa-let-7i-5p

microRNA set: tendon cell differentiation (GO:0035990)
